membraneless organelle assembly
Macaca mulatta, Gene Ontology annotations

The aggregation, arrangement and bonding together of a set of components to form a non-membrane-bounded organelle.

Identifier: GO:0140694
Synonyms: non-membrane-bounded organelle assembly; non-membrane-bounded organelle formation; non-membrane-enclosed organelle assembly; non-membrane-enclosed organelle formation
Parent terms: is a organelle assembly
Child terms with annotated genes: septin ring assembly (1); myofibril assembly (52); P-body assembly (10); cytoplasmic stress granule assembly (24); ribosome assembly (57); spindle assembly (84); kinetochore assembly (25); centriole assembly (30); lipid droplet formation (14); terminal web assembly (1)
Aspect: biological process
Evidence codes: IEA electronic annotation

Genes annotated directly: involved in, IEA (12):
ALKBH5, AR, CAPRIN1, FMR1, FXR1, JMJD6, LSM14B, PSPC1, SQSTM1, TRIM72, WNK1, WNK3

Further genes annotated to more specific terms (290):
A0A1D5QMI1, A0A1D5QQN2, A0A1D5R9V0, A0A5F7ZAL9, A0A5F8A835, A0A5F8AM90, A0A5F8AMX2, A0A5F8ANS3, AAAS, ABRAXAS1, ABRAXAS2, ABT1, ACTA1, ACTN1, ACTN2, AGO2, ANG, ARHGEF10, ATXN2, ATXN2L, AUP1, AURKB, BOP1, BRIX1, BSCL2,
C1QBP, C2CD3, C9orf72, CASQ1, CASQ2, CCDC57, CCDC61, CCDC66, CCDC69, CCP110, CDC20B, CDK5RAP2, CDS1, CDS2, CENPA, CENPC, CENPE, CENPH, CENPI, CENPK, CENPN, CENPO, CENPP, CENPT, CENPW,
CENPX, CEP135, CEP152, CEP192, CEP295, CEP44, CEP63, CEP72, CEP85, CETN1, CETN2, CFLAR, CHEK2, CLASP1, CLASP2, CNTROB, CPAP, CSDE1, CSNK1D, CSRP2, CSRP3, DAB2IP, DAZAP2, DDB1, DDX28,
DDX3X, DDX6, DEUP1, DHX29, DHX30, DHX37, DLGAP5, DYNC1H1, EDC3, EFL1, EIF1AX, EIF2A, EIF2S1, EIF4ENIF1, EIF5, EIF5B, EIF6, ERAL1, F7GPG9, FASTKD2, FHOD3, FITM1, FITM2, FLII, FLNC,
G3BP1, G3BP2, GOLGA2, GRB7, GTF2B, GTPBP10, GTPBP8, H3-3B, H3Y1, HAUS1, HAUS2, HAUS3, HAUS4, HAUS5, HAUS6, HAUS7, HAUS8, HDAC3, HECA, HJURP, IGSF22, INCENP, INO80, ITGB3BP, KANSL1,
KANSL3, KASH5, KIAA0753, KIF11, KIF23, KIF2A, KIF3B, KIF4A, KIF4B, KIFC1, KLHL41, KNTC1, KPNB1, KRT19, LDAF1, LMOD1, LMOD2, LMOD3, LOC701554, LOC713490, LOC718510, LSM14A, LZTS2, MALSU1, MAP9,
MAPRE1, MAPRE2, MCAT, MDN1, METTL15, METTL17, MIS12, MIS18A, MISP, MOSPD2, MPV17L2, MRM2, MRM3, MRTO4, MTERF3, MTERF4, MTG2, MYBPC1, MYBPC2, MYBPC3, MYBPH, MYL9, MYOM1, MYOM2, MYOM3,
MYOZ1, MYOZ2, MYOZ3, MYPN, MZT1, NASP, NCOR1, NDC80, NDST1, NEBL, NEK2, NEK6, NEK7, NEURL2, NGRN, NIP7, NOA1, NOP53, NRAP, NSUN2, NUMA1, NUP62, OGFOD1, OIP5, PATL1,
PATL2, PDGFRA, PDGFRB, PGM5, PIBF1, PITPNM3, PLEC, PLK4, POC1B, POC5, POGZ, POLN, PPP2R1A, PPP2R1B, PRC1, PRICKLE1, PRKDC, PROX1, PRRC2C, PWP2, RAB11A, RAB40C, RACGAP1, RANGRF, RBFA,
RBM14, RC3H1, RCC1, RCC1L, RHOA, RPF2, RPL5, RPS14, RPS28, RPS3, RPSA, RRP7A, RRS1, RTTN, SAC3D1, SASS6, SBDS, SEPTIN12, SIX4, SKA1, SKA2, SKA3, SMC1A, SMC3, SMIM22,
SPICE1, SQLE, STAG1, STAG2, STARD9, SUGT1, SYNPO2, SYNPO2L, TFB1M, TIA1, TMOD1, TMOD2, TMOD3, TMOD4, TNNT1, TNNT2, TNNT3, TNRC6A, TPX2, TTN, TUBGCP2, TUBGCP3, TUBGCP4, TUBGCP5, TUBGCP6,
TUFM, UBAP2L, UHRF1, VIL1, WASHC5, WDR1, WDR62, WRAP73, XRCC5, YTHDF1, YTHDF2, YTHDF3, ZFYVE1, ZNF207, ZNF574
